DDB1 (Homo sapiens): relations recorded in curated interaction databases (part 1 of 2)

DDB1 interacts with AAR2 (BioGRID) [PMID 28515276]; ABCF2 (BioGRID) [PMID 35831314]; ABL1 (BioGRID) [PMID 12107171]; ABRAXAS2 (IntAct) [PMID 19214193]; ACAT1 (BioGRID) [PMID 26344197]; ACLY (BioGRID) [PMID 35831314]; ACTB (BioGRID) [PMID 35831314]; ACTR5 (IntAct/DIP/BioGRID) [PMID 20855601]; ADRM1 (BioGRID) [PMID 35831314]; AGO1 (IntAct/BioGRID) [PMID 17932509]; AGO2 (IntAct/BioGRID) [PMID 17932509]; AGR2 (BioGRID) [PMID 30575818]; AHR (IntAct/DIP/BioGRID) [PMID 17392787, 19651607]; AIFM1 (BioGRID) [PMID 35831314]; AIMP2 (BioGRID) [PMID 31792442]; ALB (IntAct/BioGRID) [PMID 15174051]; ALDH1B1 (BioGRID) [PMID 34769507]; AMBRA1 (IntAct/BioGRID) [PMID 16949367, 20562859, 25499913, 30166453, 31155351, 33854235 and 3 more]; ANG (IntAct) [PMID 28777577]; ANKRD55 (BioGRID) [PMID 31620119]; ANLN (BioGRID) [PMID 31586073]; ANP32E (IntAct) [PMID 24463511]; APC (IntAct) [PMID 16212417]; APEX1 (BioGRID) [PMID 26344197]; ARGLU1 (BioGRID) [PMID 35271311].
DDB1 interacts with ARHGAP20 (IntAct/BioGRID) [PMID 32203420]; ARHGAP24 (IntAct/BioGRID) [PMID 32203420, 36168627]; ARHGAP36 (IntAct/BioGRID) [PMID 32203420]; ARHGAP39 (BioGRID) [PMID 32203420]; ARHGEF15 (BioGRID) [PMID 32203420]; ARHGEF39 (IntAct/BioGRID) [PMID 32203420]; ARID4B (BioGRID) [PMID 25189618]; ARIH1 (BioGRID) [PMID 35831314]; ARIH2 (BioGRID) [PMID 31253590]; ARNT (BioGRID) [PMID 33168788]; ASB4 (BioGRID) [PMID 24337577]; ASXL1 (BioGRID) [PMID 36180891]; ASXL2 (BioGRID) [PMID 36180891]; ASXL3 (BioGRID) [PMID 36180891]; ATG16L1 (BioGRID) [PMID 30196744]; ATP6V1F (BioGRID) [PMID 22939629]; ATXN3 (BioGRID) [PMID 28180282, 30455355]; AURKA (BioGRID) [PMID 23443559]; AURKB (BioGRID) [PMID 23443559]; BABAM1 (IntAct) [PMID 19214193]; BANF1 (BioGRID) [PMID 19759913]; BAP1 (BioGRID) [PMID 35446349]; BCAS3 (BioGRID) [PMID 34240781]; BCAS4 (BioGRID) [PMID 34240781]; BCL11B (BioGRID) [PMID 31511615].
DDB1 interacts with BCL9 (BioGRID) [PMID 31073027]; BCOR (BioGRID) [PMID 26687479]; BECN1 (IntAct/BioGRID) [PMID 23974797, 25499913]; BIRC3 (BioGRID) [PMID 30948266]; BRAP (IntAct) [PMID 10777491]; BRCA1 (BioGRID) [PMID 25184681, 26831064]; BRD4 (BioGRID) [PMID 32416067]; BRWD1 (BioGRID) [PMID 16964240, 26344197]; BRWD3 (BioGRID) [PMID 31753913, 34161765]; BTRC (BioGRID) [PMID 17079684]; BUB3 (BioGRID) [PMID 31911655]; C9orf78 (BioGRID) [PMID 35241646]; CAMKK1 (IntAct/BioGRID) [PMID 26496610]; CAND1 (BioGRID) [PMID 15448697]; CAPZB (BioGRID) [PMID 35271311]; CARM1 (BioGRID) [PMID 35831314]; CBL (BioGRID) [PMID 36470425]; CBX3 (BioGRID) [PMID 35831314]; CBX5 (BioGRID) [PMID 24292684]; CCAR1 (BioGRID) [PMID 35271311]; CCNF (BioGRID) [PMID 33729478, 36114006]; CCNG1 (IntAct/BioGRID) [PMID 28514442]; CCNK (BioGRID) [PMID 32494016, 32804079]; CCP110 (BioGRID) [PMID 28242748]; CD274 (BioGRID) [PMID 36376293].
DDB1 interacts with CDC25A (BioGRID) [PMID 27462461]; CDC5L (IntAct/BioGRID) [PMID 20467437, 35831314]; CDK12 (BioGRID) [PMID 32494016]; CDKN1A (BioGRID) [PMID 18703516, 18794347, 23443559]; CDKN1B (BioGRID) [PMID 21237244, 35831314]; CDT1 (BIND/BioGRID) [PMID 15448697, 22451935]; CENPA (BioGRID) [PMID 15009096]; CEP170 (IntAct) [PMID 35709258]; CEP250 (BioGRID) [PMID 23443559]; CEP43 (BioGRID) [PMID 35271311]; CEP57 (BioGRID) [PMID 23443559]; CEP72 (BioGRID) [PMID 23443559]; CEP78 (BioGRID) [PMID 28242748, 29724823, 34259627, 35271311]; CFTR (IntAct) [PMID 29924966]; CGGBP1 (BioGRID) [PMID 26344197]; CHEK1 (BioGRID) [PMID 19276361, 23109433, 25024738, 28192407]; CHMP4B (BioGRID) [PMID 31586073]; CHMP4C (BioGRID) [PMID 31586073]; CIC (BioGRID) [PMID 29844126]; CIT (BioGRID) [PMID 31586073]; CLCN1 (BioGRID) [PMID 26021757]; CLCN2 (BioGRID) [PMID 32466489]; CLIC1 (BioGRID) [PMID 26344197]; CLIC4 (BioGRID) [PMID 26344197]; CMAS (BioGRID) [PMID 26344197].
DDB1 interacts with CNDP2 (BioGRID) [PMID 35831314]; CNOT2 (IntAct/BioGRID) [PMID 20211142]; COBLL1 (BioGRID) [PMID 35831314]; COP1 (IntAct/BioGRID) [PMID 14739464, 16949367, 17041588, 17079684, 19295130, 25117710 and 4 more]; COPS2 (IntAct/DIP/BioGRID) [PMID 16949367, 16964240, 19214193, 22767593, 27029275, 35271311 and 1 more]; COPS3 (IntAct/DIP/BioGRID) [PMID 10777491, 16036220, 16949367, 16964240, 19214193, 19295130 and 5 more]; COPS4 (IntAct/DIP/BioGRID) [PMID 16949367, 16964240, 19214193, 19295130, 22767593, 23314863 and 3 more]; COPS5 (IntAct/DIP/BioGRID) [PMID 16949367, 16964240, 18850735, 19214193, 19295130, 21145461 and 5 more]; COPS6 (IntAct/DIP/BioGRID) [PMID 16949367, 16964240, 19214193, 19295130, 21145461, 22767593 and 3 more]; COPS7A (IntAct/DIP/BioGRID) [PMID 16949367, 16964240, 19214193, 19295130, 27029275, 35271311 and 1 more]; COPS7B (BioGRID) [PMID 16949367, 16964240, 35271311]; COPS8 (IntAct/DIP/BioGRID) [PMID 16964240, 19214193, 22767593, 27029275, 33961781, 35271311 and 1 more]; COPS9 (BioGRID) [PMID 35271311]; CORO1B (BioGRID) [PMID 26344197]; CPSF6 (BioGRID) [PMID 35831314]; CRBN (IntAct/DIP/BioGRID) [PMID 16964240, 20223979, 23983124, 24292623, 24292625, 25108355 and 17 more]; CRY1 (IntAct) [PMID 26431207]; CRY2 (BioGRID) [PMID 25756610, 31155351]; CSAG1 (IntAct) [PMID 32761762]; CSAG2 (IntAct) [PMID 32761762]; CSAG3 (IntAct) [PMID 32761762]; CSDE1 (BioGRID) [PMID 35831314]; CSNK1A1 (IntAct/DIP) [PMID 26131937, 26909574]; CSNK2A1 (BioGRID) [PMID 35271311]; CSNK2A2 (BioGRID) [PMID 35271311].
DDB1 interacts with CSTF2 (BioGRID) [PMID 22939629]; CTBP2 (BioGRID) [PMID 30585266]; CTNNB1 (IntAct/DIP/BioGRID) [PMID 19651607, 27684187]; CUL1 (IntAct/DIP/BioGRID) [PMID 21145461, 22474075, 23314863]; CUL3 (IntAct/BioGRID) [PMID 21145461, 35563538]; CUL4A (BIND/IntAct/DIP/BioGRID) [PMID 10585395, 14739464, 15448697, 15811626, 16260596, 16473935 and 52 more]; CUL4B (IntAct/DIP/BioGRID) [PMID 16678110, 16861906, 16949367, 16964240, 17041588, 17392787 and 30 more]; CUL5 (IntAct/BioGRID) [PMID 21145461]; CUL7 (BioGRID) [PMID 24711643]; CWF19L2 (BioGRID) [PMID 35271311]; CYLD (BioGRID) [PMID 27591049]; DCAF1 (IntAct/DIP/BioGRID) [PMID 16949367, 17314515, 17609381, 18606781, 19287380, 19295130 and 22 more]; DCAF10 (BioGRID) [PMID 16949367, 16964240, 35271311]; DCAF11 (IntAct/BioGRID) [PMID 16949367, 16964240, 17079684, 19109893, 19295130, 27203182 and 10 more]; DCAF12 (IntAct/DIP/BioGRID) [PMID 16949367, 16964240, 19966799, 35271311]; DCAF13 (BioGRID) [PMID 16949367, 29499938]; DCAF15 (BioGRID) [PMID 16949367, 31452512, 33168788, 33961781, 35271311, 37689310]; DCAF16 (BioGRID) [PMID 16949367, 35271311, 37689310]; DCAF17 (BioGRID) [PMID 16949367, 35271311]; DCAF4 (IntAct/DIP/BioGRID) [PMID 16949367, 16964240, 19966799, 28514442, 30945288, 33961781 and 1 more]; DCAF4L1 (BioGRID) [PMID 33961781]; DCAF4L2 (BioGRID) [PMID 27158335, 33961781]; DCAF5 (IntAct/DIP/BioGRID) [PMID 16949367, 16964240, 19966799, 35271311]; DCAF6 (IntAct/DIP/BioGRID) [PMID 16949367, 16964240, 19966799, 28212551, 35271311, 35831314 and 2 more]; DCAF7 (BioGRID) [PMID 16949367, 31155351, 31257023, 35831314].
DDB1 interacts with DCAF8 (IntAct/DIP/BioGRID) [PMID 16949367, 16964240, 19295130, 19966799, 24500646, 28514442 and 10 more]; DCAF8L2 (BioGRID) [PMID 33961781, 35487060]; DCLK1 (IntAct/BioGRID) [PMID 32707033]; DCLRE1C (BioGRID) [PMID 22134138, 31900314]; DCPS (BioGRID) [PMID 29478914]; DCUN1D1 (IntAct/BioGRID) [PMID 21145461, 26906416]; DCUN1D5 (BioGRID) [PMID 26906416]; DDA1 (IntAct/DIP/BioGRID) [PMID 16949367, 16964240, 17452440, 17609381, 19295130, 20562859 and 5 more]; DDB2 (BIND/IntAct/DIP/BioGRID) [PMID 9418871, 10777491, 11564863, 12050362, 12151405, 12732143 and 38 more]; DDIT4 (IntAct/BioGRID) [PMID 19557001]; DDRGK1 (BioGRID) [PMID 32807901]; DDX23 (BioGRID) [PMID 35831314]; DERL1 (BioGRID) [PMID 28137758]; DET1 (BIND/IntAct/BioGRID) [PMID 14739464, 16949367, 16964240, 17452440, 28514442, 31155351 and 3 more]; DGCR8 (BioGRID) [PMID 34188037]; DHX38 (BioGRID) [PMID 35831314]; DLC1 (BioGRID) [PMID 24082123]; DNAJA1 (BioGRID) [PMID 35831314]; DNAJC28 (BioGRID) [PMID 33957083]; DNAJC7 (BioGRID) [PMID 33957083]; DNMT1 (IntAct/BioGRID) [PMID 24292684, 29691401]; DNMT3A (BioGRID) [PMID 24292684]; DNMT3B (BioGRID) [PMID 24292684]; DPPA4 (BioGRID) [PMID 26687479]; DPYSL5 (BioGRID) [PMID 35831314].
DDB1 interacts with DTL (IntAct/BioGRID) [PMID 16861906, 16949367, 17041588, 21628527, 23478441, 29424068 and 7 more]; DYNC1H1 (BioGRID) [PMID 35831314]; DYNC1I2 (BioGRID) [PMID 35831314]; DYNLL1 (BioGRID) [PMID 35271311]; DYNLL2 (BioGRID) [PMID 35271311]; DYNLT1 (BioGRID) [PMID 28718761]; DYRK1B (IntAct/BioGRID) [PMID 23602568]; DYRK2 (IntAct/BioGRID) [PMID 19287380, 28242748, 32707033]; E2F1 (BioGRID) [PMID 9418871]; E2F3 (IntAct) [PMID 22157815]; EED (IntAct/BioGRID) [PMID 17041588, 23238014]; EEF1A1 (BioGRID) [PMID 35831314]; EEF1G (BioGRID) [PMID 35831314]; EFTUD2 (BioGRID) [PMID 28515276, 35831314]; EGFR (IntAct) [PMID 31585087]; EGLN3 (BioGRID) [PMID 26972000]; EIF3I (BioGRID) [PMID 34978798]; ELK1 (BioGRID) [PMID 34161765]; ELOB (BioGRID) [PMID 35271311]; ELOC (BioGRID) [PMID 35271311]; EME1 (IntAct/BioGRID) [PMID 24412650, 27354282]; EP300 (BioGRID) [PMID 11425514, 12034848, 33742100]; EPB41L3 (IntAct/BioGRID) [PMID 24366813]; EPS8 (DIP) [PMID 23314863]; ERCC1 (IntAct) [PMID 24412650].
DDB1 interacts with ERCC4 (IntAct) [PMID 24412650]; ERCC6 (BioGRID) [PMID 20541997, 22032989, 32355176]; ERCC8 (BioGRID) [PMID 12732143, 16751180, 16949367, 17392787, 22232169, 22902626 and 7 more]; ESCO2 (BioGRID) [PMID 30779731]; ESR1 (BioGRID) [PMID 17392787, 33731348]; ESR2 (IntAct/BioGRID) [PMID 25604459, 29509190]; ETV4 (IntAct/BioGRID) [PMID 35140242]; EWSR1 (BioGRID) [PMID 24999758]; EXO1 (BioGRID) [PMID 30352932]; EZH2 (IntAct/BioGRID) [PMID 23238014, 27634302]; FAF2 (IntAct/BioGRID) [PMID 18775313]; FANCD2 (BioGRID) [PMID 31180492]; FARP1 (BioGRID) [PMID 32203420]; FBXO38 (BioGRID) [PMID 30804394]; FBXO42 (BioGRID) [PMID 36129980]; FBXO44 (BioGRID) [PMID 25970626, 33357448]; FBXW5 (IntAct/DIP/BioGRID) [PMID 17079684, 18381890, 22910413, 23314863]; FBXW8 (BioGRID) [PMID 17079684]; FGD5 (BioGRID) [PMID 33762435]; FGR (IntAct) [PMID 31585087]; FLNA (BioGRID) [PMID 35831314]; FLNC (BioGRID) [PMID 22939629]; FNDC3A (BioGRID) [PMID 32963011]; FOS (IntAct/BioGRID) [PMID 35140242]; FTSJ3 (BioGRID) [PMID 24778252].
DDB1 interacts with FZR1 (BioGRID) [PMID 20395298, 33306668]; GABARAP (IntAct) [PMID 20562859]; GABARAPL1 (IntAct) [PMID 20562859]; GATA2 (IntAct/BioGRID) [PMID 35140242]; GATA3 (IntAct/BioGRID) [PMID 35140242]; GEMIN5 (BioGRID) [PMID 35831314]; GLDC (BioGRID) [PMID 34244482]; GLMN (BioGRID) [PMID 35831314]; GNB2 (BioGRID) [PMID 25982117]; GNB3 (BioGRID) [PMID 27462452]; GPN1 (BioGRID) [PMID 17643375]; GPS1 (IntAct/DIP/BioGRID) [PMID 16949367, 22767593, 23314863, 27029275, 33961781, 35271311 and 1 more]; GRB7 (BioGRID) [PMID 34718347]; GRK5 (BioGRID) [PMID 22952844]; GRK6 (IntAct/BioGRID) [PMID 22952844, 32707033]; GRWD1 (BioGRID) [PMID 17079684, 29991511, 35831314, 37689310]; GSPT1 (BioGRID) [PMID 27338790, 35831314]; GSTK1 (IntAct) [PMID 17353931]; H1-1 (BioGRID) [PMID 24360965]; H1-2 (BioGRID) [PMID 24360965]; H2AC4 (IntAct/BioGRID) [PMID 27248496, 31142837]; H2AC8 (IntAct/BioGRID) [PMID 27248496, 31142837]; H2AX (BioGRID) [PMID 28242625]; H2AZ1 (BioGRID) [PMID 28242625, 35271311]; H2BC11 (IntAct) [PMID 31142837].
DDB1 interacts with H2BC21 (BioGRID) [PMID 29507117, 35271311]; H2BC3 (BioGRID) [PMID 27248496]; H3-3A (IntAct/BioGRID) [PMID 17041588, 36089195]; H3-3B (IntAct/BioGRID) [PMID 17041588, 36089195]; H3C1 (IntAct/BioGRID) [PMID 17041588, 31142837, 36089195]; H3C10 (IntAct/BioGRID) [PMID 17041588, 31142837, 36089195]; H3C11 (IntAct/BioGRID) [PMID 17041588, 31142837, 36089195]; H3C12 (IntAct/BioGRID) [PMID 17041588, 31142837, 36089195]; H3C13 (IntAct) [PMID 17041588]; H3C14 (IntAct) [PMID 17041588]; H3C15 (IntAct) [PMID 17041588]; H3C2 (IntAct/BioGRID) [PMID 17041588, 31142837, 36089195]; H3C3 (IntAct/BioGRID) [PMID 17041588, 31142837, 36089195]; H3C4 (IntAct/BioGRID) [PMID 17041588, 31142837, 36089195]; H3C6 (IntAct/BioGRID) [PMID 17041588, 31142837, 36089195]; H3C7 (IntAct/BioGRID) [PMID 17041588, 31142837, 36089195]; H3C8 (IntAct/BioGRID) [PMID 17041588, 31142837, 36089195]; H4C1 (IntAct/BioGRID) [PMID 27248496, 30804502, 31142837]; H4C11 (IntAct/BioGRID) [PMID 27248496, 30804502, 31142837]; H4C12 (IntAct/BioGRID) [PMID 27248496, 30804502, 31142837]; H4C13 (IntAct/BioGRID) [PMID 27248496, 30804502, 31142837]; H4C14 (IntAct/BioGRID) [PMID 27248496, 30804502, 31142837]; H4C15 (IntAct/BioGRID) [PMID 27248496, 30804502, 31142837]; H4C16 (IntAct/BioGRID) [PMID 27248496, 30804502, 31142837]; H4C2 (IntAct/BioGRID) [PMID 27248496, 30804502, 31142837].
DDB1 interacts with H4C3 (IntAct/BioGRID) [PMID 27248496, 30804502, 31142837]; H4C4 (IntAct/BioGRID) [PMID 27248496, 30804502, 31142837]; H4C5 (IntAct/BioGRID) [PMID 27248496, 30804502, 31142837]; H4C6 (IntAct/BioGRID) [PMID 27248496, 30804502, 31142837]; H4C8 (IntAct/BioGRID) [PMID 27248496, 30804502, 31142837]; H4C9 (IntAct/BioGRID) [PMID 27248496, 30804502, 31142837]; HADHA (BioGRID) [PMID 35271311]; HADHB (BioGRID) [PMID 35271311]; HARS1 (BioGRID) [PMID 35831314]; HAX1 (BioGRID) [PMID 32877691]; HDAC1 (BioGRID) [PMID 24249678, 25189618, 26679995, 34026424, 35831314]; HDAC2 (BioGRID) [PMID 25189618, 26679995, 34026424]; HDAC3 (BioGRID) [PMID 26679995, 34026424]; HDAC4 (BioGRID) [PMID 27684187]; HDAC5 (BioGRID) [PMID 21081666]; HDAC8 (BioGRID) [PMID 26679995]; HDLBP (BioGRID) [PMID 36244648]; HELLS (BioGRID) [PMID 33288900]; HERC5 (BioGRID) [PMID 35671810]; HEXIM1 (BioGRID) [PMID 29845934]; HIF1A (BioGRID) [PMID 27320910]; HMGA1 (BioGRID) [PMID 35271311]; HMGB1 (IntAct) [PMID 22157821]; HMGN5 (BioGRID) [PMID 35271311]; HNRNPF (BioGRID) [PMID 35831314].
DDB1 interacts with HNRNPU (BioGRID) [PMID 35831314]; HOXB4 (BioGRID) [PMID 21098278]; HOXD3 (IntAct/BioGRID) [PMID 20211142]; HSF1 (BioGRID) [PMID 36339263]; HSPA5 (BioGRID) [PMID 35831314]; HSPA8 (BioGRID) [PMID 32687490, 35831314]; HSPA9 (BioGRID) [PMID 35831314]; HTT (IntAct/BioGRID) [PMID 17500595, 25959826]; HUWE1 (IntAct/BioGRID) [PMID 19214193, 25147182, 25883150]; IKBKG (IntAct) [PMID 14743216]; IKZF1 (DIP/BioGRID) [PMID 24292623, 27338790]; IKZF3 (DIP) [PMID 24292623]; ILK (IntAct/BioGRID) [PMID 17353931, 32707033]; INO80 (IntAct/DIP/BioGRID) [PMID 20855601]; INVS (IntAct/BioGRID) [PMID 22863007]; IP6K1 (BioGRID) [PMID 25349427]; IPO5 (BioGRID) [PMID 35831314]; IQGAP1 (BioGRID) [PMID 35831314]; IRAK1 (IntAct/BioGRID) [PMID 32707033]; ISG15 (BioGRID) [PMID 33024031]; ITFG1 (BioGRID) [PMID 25437307]; JARID2 (IntAct) [PMID 23238014]; JUN (IntAct) [PMID 25609649]; KAT2A (BioGRID) [PMID 11564863, 21987584]; KAT6A (BioGRID) [PMID 36180891].
DDB1 interacts with KATNA1 (BioGRID) [PMID 19287380]; KATNIP (IntAct) [PMID 26714646]; KCND3 (BioGRID) [PMID 17725712]; KCNMA1 (BioGRID) [PMID 29370161]; KDM4A (IntAct) [PMID 23871696]; KIF14 (BioGRID) [PMID 31586073]; KIF20A (BioGRID) [PMID 31586073]; KIF23 (BioGRID) [PMID 31586073, 35831314]; KIF5B (BioGRID) [PMID 35831314]; KLC1 (BioGRID) [PMID 35831314]; KMT5A (BioGRID) [PMID 20932471]; KPNA5 (IntAct) [PMID 25158218]; L3MBTL3 (IntAct/BioGRID) [PMID 29691401]; LACC1 (IntAct) [PMID 27478939]; LARP7 (BioGRID) [PMID 29845934]; LASP1 (BioGRID) [PMID 26344197]; LETM1 (BioGRID) [PMID 35271311]; LIG1 (BioGRID) [PMID 27573245]; LLGL2 (BioGRID) [PMID 33961781]; LMO4 (BIND/IntAct/BioGRID) [PMID 15231748]; LOXL2 (BioGRID) [PMID 31409639]; LRPPRC (BioGRID) [PMID 35831314]; LRRK2 (IntAct/BioGRID) [PMID 24725412, 31046837]; LRWD1 (BioGRID) [PMID 22935713]; LSM2 (BioGRID) [PMID 26344197].
DDB1 interacts with LUC7L2 (BioGRID) [PMID 35831314]; LUC7L3 (BioGRID) [PMID 35831314]; MACROH2A1 (BioGRID) [PMID 28242625]; MAFB (IntAct/BioGRID) [PMID 20211142, 31822558]; MAGEA3 (BioGRID) [PMID 31267705]; MAP1B (BioGRID) [PMID 35777956]; MAP2K3 (IntAct/BioGRID) [PMID 31980649]; MAP2K7 (IntAct/BioGRID) [PMID 32707033]; MAP3K1 (IntAct/BioGRID) [PMID 14743216, 34251884]; MAP3K3 (IntAct) [PMID 14743216]; MAP4 (BioGRID) [PMID 35831314]; MAP4K1 (IntAct/BioGRID) [PMID 32707033]; MAPK13 (IntAct) [PMID 31585087]; MAPK8 (IntAct) [PMID 31585087]; MAPT (IntAct) [PMID 26269332, 35063084]; MATR3 (BioGRID) [PMID 29884807, 35831314]; MAX (BIND) [PMID 12808131]; MBD3 (BioGRID) [PMID 22939629, 34026424]; MCM10 (BioGRID) [PMID 22570418, 26032416]; MCM5 (BioGRID) [PMID 26344197]; MDM2 (BioGRID) [PMID 22032989, 24798327]; MECOM (BioGRID) [PMID 23858473]; MED19 (IntAct) [PMID 15175163]; MEF2A (IntAct/BioGRID) [PMID 21988832]; MEPCE (BioGRID) [PMID 29845934].
DDB1 interacts with METTL14 (BioGRID) [PMID 36597993]; METTL3 (IntAct/BioGRID) [PMID 29507755]; MIB1 (BioGRID) [PMID 24239288]; MIF (BioGRID) [PMID 35271311]; MLF2 (BioGRID) [PMID 32703400]; MLXIPL (BioGRID) [PMID 32246987]; MMS22L (BioGRID) [PMID 30779731]; MOAP1 (BioGRID) [PMID 27721409]; MOB3C (BioGRID) [PMID 37536630]; MOSPD2 (IntAct) [PMID 29858488]; MSH2 (BioGRID) [PMID 35831314]; MTA1 (BioGRID) [PMID 34026424]; MTA2 (BioGRID) [PMID 34026424]; MTA3 (BioGRID) [PMID 34026424]; MTCH2 (BioGRID) [PMID 32877691]; MTOR (BioGRID) [PMID 23297343, 34171383]; MUS81 (IntAct/BioGRID) [PMID 24412650, 27354282]; MYB (BioGRID) [PMID 22910413]; MYC (BIND/BioGRID) [PMID 12808131, 20551172, 29467282, 35013218, 36424410]; MYCN (BioGRID) [PMID 35013218]; MYO3B (IntAct/BioGRID) [PMID 32707033]; MYO6 (BioGRID) [PMID 26950368]; NAA40 (BioGRID) [PMID 33916271]; NANOG (BioGRID) [PMID 26687479]; NANS (BioGRID) [PMID 35271311].